ETF1 (Homo sapiens): relations recorded in MSigDB transcription factor motif sets

ETF1 has its expression controlled by CBFA2T2; CBFA2T3; CEBPA; CEBPB; CREB1; DDIT3; E4F1; EGR4; ETS1; ETS2; GABPA; GABPB2; GTF3A; MAX; MAZ; MYC; MYOD1; REPIN1; RUNX1; RUNX2; SPI1; ZBTB14.